# negative regulation of cardiac muscle cell myoblast differentiation

Organism: Homo sapiens
Source: Gene Ontology annotations
Aspect: biological process
Evidence codes: IDA direct assay

Any process that stops, prevents or reduces the frequency, rate or extent of cardiac muscle cell myoblast differentiation.

Genes annotated directly (1):
- PRICKLE1 (prickle planar cell polarity protein 1): involved in, IDA PMID:21199191

Identifier: GO:2000691
Synonyms: negative regulation of myocardial precursor cell differentiation
Parent terms: is a negative regulation of myoblast differentiation; is a negative regulation of cardioblast differentiation; is a regulation of cardiac muscle cell myoblast differentiation
Regulates: negatively regulates cardiac muscle cell myoblast differentiation
